Disease: lipoatrophic diabetes mellitus
Species: Danio rerio
Database: Alliance of Genome Resources disease annotations
Description: A type 2 diabetes mellitus that is characterized by severe insulin resistance and lipodystrophy.
Identifier: DOID:11712
Synonyms: FAMILIAL PARTIAL LIPODYSTROPHY 2; lipoatrophic diabetes
Parent terms: is a lipodystrophy; is a type 2 diabetes mellitus
Evidence codes: IEA electronic annotation

Associated genes (1):
- lmna (lamin A): implicated via orthology, IEA based on LMNA (Hsa)
